# diabetic encephalopathy

Organism: Homo sapiens
Source: Rat Genome Database disease ontology annotations
Evidence codes: IEP expression pattern; ISO sequence orthology

A brain disease that is characterized by functional impairment of cognition, cerebral signal conduction, neurotransmission and synaptic plasticity, and underlying structural pathology associated with diabetes.

Genes annotated directly (8):
- AGER (advanced glycosylation end-product specific receptor): treatment, ISO PMID:23529380; ISO PMID:24291733
- APP (amyloid beta precursor protein): treatment, ISO PMID:28885995
- DUSP1 (dual specificity phosphatase 1): ISO PMID:17601561
- GSK3B (glycogen synthase kinase 3 beta): treatment, ISO PMID:26970304
- IDE (insulin degrading enzyme): IEP PMID:27306699
- NGF (nerve growth factor): treatment, ISO PMID:23528019; ISO PMID:32681844
- NGFR (nerve growth factor receptor): treatment, ISO PMID:23528019
- PPARG (peroxisome proliferator activated receptor gamma): treatment, ISO PMID:24291733

Identifier: DOID:0050850
Synonyms: diabetic encephalopathies
Parent terms: is a Diabetes Complications; is a brain disease
